MAPK8IP3
Homo sapiens, miEAA, NPInter mature

microRNAs (16):
- hsa-miR-1275
- hsa-miR-128-3p
- hsa-miR-1294
- hsa-miR-216a-3p
- hsa-miR-218-1-3p
- hsa-miR-27a-3p
- hsa-miR-27b-3p
- hsa-miR-3126-3p
- hsa-miR-3151-5p
- hsa-miR-3681-3p
- hsa-miR-486-3p
- hsa-miR-499a-3p
- hsa-miR-625-3p
- hsa-miR-637
- hsa-miR-766-3p
- hsa-miR-92a-1-5p
